Organism: Homo sapiens
Source: Enrichr library GWAS Catalog 2025
Set type: genes mapped to variants associated with a trait
Resource: https://www.ebi.ac.uk/gwas

Genes (198):
IL12A, RBFOX1, GABRB1, OSTM1, NLRP9, MYLIP, GNL1, LTO1, FBLN5, LARGE1, FASN, CCNH, ATXN7L2, ABCF3, NUDT19, ANO8, RSU1, PKD1, LIN28B, CASP4, DENND1B, MS4A13, NLGN1, MAP3K13, DGKB,
SP4, UNC5C, DTX3L, RFX3, FGF12, SEC16B, TRAPPC9, CALML4, AK8, SYNPR, ZNF536, L3MBTL2, XYLB, CCBE1, PAX5, ORAI1, GALNT17, MYO10, IRF8, SHC4, CASP8AP2, SYPL2, TUBGCP6, DCDC1, CLN5,
MGAT4B, MICAL2, HACE1, DMRT1, ADCYAP1R1, OPA1, CYB561D1, MLF1, FBXL4, AP2M1, MRPL14, CACNA2D1, TMEM161B, PRR5-ARHGAP8, CDCA2, RASGEF1B, SF3B1, PCMTD1, EBF2, PLCG1, NEGR1, DENND1A, FMN1, KCTD15, CCND2,
CNIH4, MEIS2, NRG1, RSRC1, SLC25A37, GDNF, ANKRD27, PKLR, ECE2, CRTAP, ENOX1, TRIP11, NVL, KCNH5, CNTNAP1, ITPRIPL1, BRINP2, PTPRG, ZNF326, CAMK2N2, FH, SLC6A15, TRPS1, MCHR2, CSMD1,
TOGARAM2, PARD3, MAP1LC3B, PDCD5, SIM1, SLC2A8, UNC13D, OR2T12, MAB21L4, RERE, MUC5B, RFPL4A, ATXN1, HSPA4L, PCDH1, DSEL, ZMAT2, TSC2, ACOD1, PARP15, IGFBP1, FEM1B, DMD, MPPED2, FBXO31,
BRINP3, ZCCHC14, PIEZO2, ADGRE2, MEF2C, MRPL48, RASA1, LAPTM4A, PDGFC, VWA5B2, EPN1, IGFBP3, DMRT3, SCHIP1, ITPR2, PCDH9, PIPOX, HTR3C, PHF21B, RCN1, GNAI3, NLRP11, GRIN2B, TIGAR, EHHADH,
HOMER1, TMEM150B, PAX6, ITGA11, GMPR, PIAS1, RGS7, BARHL2, ESRRG, TRIO, VCAN, RBMS3, TMCO5A, RGS9BP, AMPD2, TOX3, LILRA1, LYSMD4, GNAT2, PCARE, VPS8, PARP9, PLXNC1, CPM, NDFIP2,
FAT1, DVL3, FHIT, FAXC, CLN6, OLFM4, VRK2, ALG3, EIF2B5, SPPL3, ENO4, SORCS3, HTR3D, MYH13, GLO1, BCAR3, DNAH6, HTR3E, SOD3, PUM3, LY75-CD302, PCLO, WDR26

Gene list: MAJOR DEPRESSIVE DISORDER
